Relations of Saccharomyces cerevisiae BUD31 in curated interaction databases, through Pathway Commons

BUD31 interacts with AAR2 (IntAct) [PMID 16429126]; BUD13 (IntAct) [PMID 16554755]; CCR4 (BioGRID) [PMID 29158339]; CDC40 (IntAct) [PMID 16429126]; CWC22 (IntAct) [PMID 16429126]; ECM2 (IntAct) [PMID 16429126]; ISY1 (IntAct) [PMID 16429126]; LSM1 (IntAct) [PMID 16429126]; LSM2 (IntAct) [PMID 16429126]; LSM4 (IntAct) [PMID 16429126]; LSM5 (IntAct) [PMID 16429126]; LSM6 (IntAct) [PMID 16429126]; LSM7 (IntAct) [PMID 16429126]; MDH1 (BioGRID) [PMID 15303280]; MED7 (IntAct/BioGRID) [PMID 18719252]; MRPL17 (BioGRID) [PMID 15303280]; MRPL3 (BioGRID) [PMID 15303280]; MSL1 (IntAct) [PMID 16429126]; PAB1 (IntAct/BioGRID) [PMID 15303280, 16429126]; PRP19 (IntAct/BioGRID) [PMID 11804584, 11884590, 15303280, 16429126]; XRN1 (IntAct) [PMID 16429126].
BUD31 is in a complex with BUD13 (IntAct) [PMID 14681455, 23742842]; CDC40 (IntAct) [PMID 14681455, 23742842]; CWC15 (IntAct) [PMID 14681455, 23742842]; CWC22 (IntAct) [PMID 14681455, 23742842]; CWC25 (IntAct) [PMID 14681455, 23742842]; CWC27 (IntAct) [PMID 14681455, 23742842]; ECM2 (IntAct) [PMID 14681455, 23742842]; ISY1 (IntAct) [PMID 14681455, 23742842]; MSL1 (IntAct) [PMID 14681455, 23742842]; PRP19 (IntAct) [PMID 14681455, 23742842]; SLU7 (IntAct) [PMID 14681455, 23742842]; SPP2 (IntAct) [PMID 14681455, 23742842]; SYF2 (IntAct) [PMID 14681455, 23742842].